# positive regulation of organelle assembly (GO:1902117)

Organism: Caenorhabditis elegans
Source: WormEnrichr library GO Biological Process GeneRIF Predicted zscore
Set type: genes predicted for the term from their co-expression with genes already linked to it

Genes (200):
aat-5, abts-3, ace-2, aex-3, aexr-3, ampd-1, amt-3, atln-2, avr-15, bam-2, bar-1, bug-1, C03H5.6, C26D10.6, C34F6.10, cab-1, camt-1, catp-7, cca-1, ccb-1, cccp-1, cdka-1, ceh-18, cest-19, cest-26,
cha-1, ckr-2, clh-2, clip-1, cpna-5, daf-5, dgk-1, dgk-5, DH11.5, dlk-1, dmsr-1, dmsr-8, dop-2, dop-5, dyc-1, dyn-1, eat-4, egl-10, egl-15, egl-19, egl-2, egl-21, egl-8, F10E7.9, F21D12.3,
F28C1.3, F28E10.1, F32B5.7, F46G10.2, F54G2.1, fbxl-1, frm-3, gap-1, gar-1, gar-2, gbb-1, gbb-2, gcy-28, glt-4, gpa-7, gpcp-1, grk-2, H10E21.5, hda-4, hif-1, hir-1, hlh-11, ida-1, ilcr-1, inx-1,
ipla-7, ist-1, itx-1, jnk-1, jph-1, K03A11.5, K05F1.6, kcc-2, kcnl-1, kin-1, kin-2, kin-29, klp-4, kvs-3, lec-3, lev-10, lfi-1, lgc-39, lgc-50, lgc-56, lim-9, lin-14, lin-2, maf-1, marc-5,
mca-3, mec-1, mfsd-6, mgl-2, mgl-3, mig-39, mpz-1, mrp-1, nca-2, ncr-1, ncs-2, ncx-2, ncx-4, nep-11, nep-2, nep-21, nep-26, nfki-1, nhr-1, nhr-157, nhr-88, nlg-1, nlp-14, nlp-8, npr-28,
nrsn-1, nrx-1, nssp-70, olrn-1, pde-1, pde-4, pde-6, pdfr-1, pef-1, pes-7, pghm-1, pitp-1, plc-1, ptl-1, qui-1, rab-3, rbf-1, rgs-6, rhgf-1, rig-6, rimb-1, rpy-1, rskn-2, saeg-1, seb-3,
shl-1, sipa-1, slo-1, slo-2, soc-2, spv-1, srlf-32, sul-2, syd-1, T01E8.1, T12A7.2, T13H5.1, T19D12.6, T23F2.2, T28D6.5, tax-6, tmc-1, tom-1, tpa-1, tps-1, trak-1, trk-1, trp-1, trp-2, twk-2,
twk-7, unc-1, unc-10, unc-103, unc-104, unc-13, unc-14, unc-16, unc-18, unc-2, unc-31, unc-36, unc-41, unc-43, unc-49, unc-64, unc-7, unc-77, unc-79, unc-80, unc-82, unc-9, unk-1, xbx-5, ZC581.9
